# palmitic acid biosynthetic process (GO:1900535)

Organism: Mus musculus
Source: miEAA, GO Annotations indirect mature

microRNAs (1):
mmu-miR-324-3p
